# (R,S)-4-hydroxy-2-oxoglutarate aldolase activity

Organism: Macaca mulatta
Source: Gene Ontology annotations
Aspect: molecular function
Evidence codes: IEA electronic annotation

Catalysis of the reaction: 4-hydroxy-2-oxoglutarate = pyruvate + glyoxylate. Can act on both the (4R) and the (4S) enantiomers of 4-hydroxy-2-oxoglutarate.

Genes annotated directly (1):
- HOGA1 (4-hydroxy-2-oxoglutarate aldolase 1): enables, IEA

Identifier: GO:0008700
Synonyms: 2-keto-4-hydroxyglutarate aldolase activity
Parent terms: is a oxo-acid-lyase activity
